GeneRIF Biological Term Annotations
Organism: Homo sapiens
Source: Harmonizome
Statements describing functions of genes distilled from biomedical publications

hbvr: BLVRA, CERT1, MAPK1, MAPK3, PRKCB, TNF
geft: ARHGEF25, GNAQ
gbeta4: GNB4, KCNJ6
nrk: EZR, RAB5B, STK16
  Nik related kinase. The mouse ortholog of this gene encodes a protein kinase required for JNK activation. The encoded protein may be involved in the induction of actin polymerization in late embryogenesis.[provided by RefSeq, Jun 2010] (NCBI Entrez Gene Database, 203447)
tstage: APC, ENG, IGFBP3, MDK, NME1, TYMP
  primary tumor staging (Experimental Factor Ontology, EFO_0004928)
characerized: APP, IAPP, MAPT, SNCA
aldhs: ALDH2, ALDH3A1
cmk: FERMT3, GNLY, ITGA2B, ITGB3, TLN1
rcdmd: ITPR2, ITPR3, NRG1
trip3: GYPC, PPARG, RIPK3, ZNHIT3
iaaa: CCN2, PDGFB
samestrand: COG8, PDF
interalphatrypsin: ITIH1, ITIH4, PSAP, PTX3
glc1c: GLC1C, MYOC
dmba: AKT1, ITGAV, REL, SP3, TGFB1
bronchodilation: ADRB2, CFTR, GSTM1, GSTT1
laf4: AFF3, KMT2A
rorgamma: FOXP3, IL17A, NR4A1, RORA, RORC, SULT2A1
plasmalogens: APP, GNPAT
stnf: ADAM17, MMP9, SERPINE1
tenril2il21: IL2, IL21
vc11: CACNA1B, GABBR1, GABBR2
dilutions: CSF3, ENPP3
ormdl2: ORMDL1, ORMDL2, ORMDL3
  ORMDL sphingolipid biosynthesis regulator 2.  (NCBI Entrez Gene Database, 29095)
aaga: AGER, TNF, UCP2
bcl10dependent: BCL10, MIB2, TRAF6
dipole: AQP4, HTR1B, IDE, TUBA1A, TUBB
faap20: FAAP20, FANCD2, NEWENTRY, REV1, RNF8
b71b72: CD80, CD86
leukoblasts: CDA, DCK, NT5C2, NT5C3A, TP53
